Organism: Gallus gallus
Source: Gene Ontology annotations
Aspect: biological process
Evidence codes: IEA electronic annotation

Genes annotated directly (2):
- CSF1R (colony stimulating factor 1 receptor): involved in, IEA
- KIRREL1 (kirre like nephrin family adhesion molecule 1): involved in, IEA

Further genes annotated to more specific terms (9):
- AFDN (afadin, adherens junction formation factor)
- C1orf106 (C1orf106 homolog)
- CNTNAP1 (contactin associated protein 1)
- DSP (desmoplakin)
- FERMT2 (fermitin family member 2)
- KIFC2 (kinesin family member C2)
- PKP1 (plakophilin 1)
- PLEKHA7 (pleckstrin homology domain containing A7)
- WHRN (whirlin)

GO term: cell-cell junction maintenance
The maintenance of junctions between cells.
Identifier: GO:0045217
Synonyms: intercellular junction maintenance
Parent terms: is a cell junction maintenance; is a cell-cell junction organization
Child terms with annotated genes: desmosome maintenance (2); adherens junction maintenance (5); paranodal junction maintenance (2)
